lepromatous leprosy
Rattus norvegicus, Alliance of Genome Resources disease annotations

A leprosy that results in early cutaneous lesions which consist of pale macules that are small, diffuse, and symmetric. This form of leprosy is characterized by hypoesthesia over extensor surfaces of the distal extremities, alopecia affecting lateral aspects of the eyebrows, saddle-nose deformity and oral lepromas.

Identifier: DOID:10887
Synonyms: cutaneous leprosies; Cutaneous Leprosy; lepromatous leprosies; nodular leprosies; nodular leprosy; type L leprosy
Parent terms: is a leprosy
Evidence codes: IEA electronic annotation

Associated genes (7):
- C3 (complement C3): marker via orthology, IEA based on C3 (Hsa)
- Cd163 (CD163 molecule): marker via orthology, IEA based on CD163 (Hsa)
- Cfb (complement factor B): marker via orthology, IEA based on CFB (Hsa)
- Il17a (interleukin 17A): marker via orthology, IEA based on IL17A (Hsa)
- Il27 (interleukin 27): marker via orthology, IEA based on IL27 (Hsa)
- Mbl2 (mannose binding lectin 2): implicated via orthology, IEA based on MBL2 (Hsa)
- RT1-Ba (RT1 class II, locus Ba): implicated via orthology, IEA based on HLA-DQA1 (Hsa)
